microRNA set: negative regulation of phospholipid biosynthetic process (GO:0071072)
Species: Homo sapiens
Database: miEAA, GO Annotations indirect mature

microRNAs (109):
hsa-miR-340-3p hsa-miR-92a-2-5p hsa-miR-4433a-3p hsa-miR-6799-5p hsa-miR-1273h-5p hsa-miR-320b hsa-miR-320a-3p hsa-miR-7160-5p hsa-miR-4257 hsa-miR-149-3p hsa-miR-455-3p hsa-miR-3689c hsa-miR-6516-5p hsa-miR-6779-5p hsa-miR-3151-5p hsa-miR-6884-5p hsa-miR-5001-5p hsa-miR-2467-3p hsa-miR-512-5p hsa-miR-1224-3p hsa-miR-19b-3p hsa-miR-4768-3p hsa-miR-4779 hsa-miR-4684-5p hsa-miR-19a-3p
hsa-miR-4537 hsa-miR-335-5p hsa-miR-1260a hsa-miR-6133 hsa-miR-7854-3p hsa-miR-4695-5p hsa-miR-4489 hsa-miR-4429 hsa-miR-5690 hsa-miR-6797-5p hsa-miR-485-5p hsa-miR-4505 hsa-miR-4711-5p hsa-miR-762 hsa-miR-4492 hsa-miR-510-5p hsa-miR-1827 hsa-miR-7112-5p hsa-miR-3689b-3p hsa-miR-1249-5p hsa-miR-7107-5p hsa-miR-6511a-5p hsa-miR-650 hsa-miR-30b-3p hsa-miR-218-1-3p
hsa-miR-6129 hsa-miR-4722-5p hsa-miR-5196-5p hsa-miR-6827-3p hsa-miR-6086 hsa-miR-4283 hsa-miR-1910-3p hsa-miR-6500-3p hsa-miR-665 hsa-miR-6840-3p hsa-miR-4728-5p hsa-miR-199a-5p hsa-miR-6721-5p hsa-miR-7154-3p hsa-miR-320c hsa-miR-6089 hsa-miR-3664-3p hsa-miR-7977 hsa-miR-4739 hsa-miR-6783-5p hsa-miR-3929 hsa-miR-6127 hsa-miR-1321 hsa-miR-5004-5p hsa-miR-3937
hsa-miR-6780b-5p hsa-miR-377-5p hsa-miR-30d-5p hsa-miR-4498 hsa-miR-3689a-3p hsa-miR-6499-3p hsa-miR-7106-5p hsa-miR-4478 hsa-miR-4271 hsa-miR-6872-5p hsa-miR-6134 hsa-miR-6130 hsa-miR-6894-5p hsa-miR-6883-5p hsa-miR-4725-3p hsa-miR-4756-5p hsa-miR-6771-3p hsa-miR-1233-5p hsa-miR-4644 hsa-miR-320d hsa-miR-7162-3p hsa-miR-4747-5p hsa-miR-6785-5p hsa-miR-6780a-5p hsa-miR-4510
hsa-miR-6778-5p hsa-miR-3612 hsa-miR-1260b hsa-miR-3614-5p hsa-miR-1234-3p hsa-miR-185-3p hsa-miR-5787 hsa-miR-6515-5p hsa-miR-320e
